Organism: Homo sapiens
Source: Enrichr library DisGeNET
Set type: genes associated with a disease
Resource: https://www.disgenet.org

Genes (12):
TSC1, CRH, UPB1, EHMT1, STXBP1, KCNQ2, TSC2, SCN8A, HSD17B4, POMC, RNU4ATAC, SMARCA2

Gene set: Salaam Seizures
